actin filament polymerization
Homo sapiens, Harmonizome dataset GO Biological Process Annotations 2015

Assembly of actin filaments by the addition of actin monomers to a filament. (Gene Ontology, GO_0030041)

Link: http://amigo.geneontology.org/amigo/term/GO:0030041
Set type: biological process

Genes (22):
JAK2 WASF3 RAC1 ANG DIAPH1 MSRB1 ARHGAP6 COBL AIF1 CTTN PREX1 VIL1 TTC17 GAS7 GSN MSRB2 WASF1 MICALL2 DIAPH2 MTSS1 WAS CATIP
